# upper jaw incisor enamel organ

Organism: Mus musculus
Source: Alliance of Genome Resources curated wild-type expression
Aspect: anatomical structure

Genes expressed here (15):
- Dlx2 (distal-less homeobox 2): (TS25, immunohistochemistry) PMID:7554927
- Gnrh1 (gonadotropin releasing hormone 1): (TS25, RNA in situ) PMID:17948256; (TS22, RNA in situ) PMID:17948256
- Gtf2ird1 (general transcription factor II I repeat domain-containing 1): (TS26, knock-in reporter) PMID:17239664
- Hey1 (hairy/enhancer-of-split related with YRPW motif 1): (TS28, RNA in situ) PMID:29155305
- Hey2 (hairy/enhancer-of-split related with YRPW motif 2): (TS28, RNA in situ) PMID:29155305
- Irf6 (interferon regulatory factor 6): (TS22, RNA in situ) PMID:16245336
- Kit (Kit proto-oncogene receptor tyrosine kinase): (TS22, RNA in situ) PMID:1699718
- Msx2 (msh homeobox 2): (TS24, RNA in situ) PMID:1358591
- Pcdhga12 (protocadherin gamma subfamily A, 12): (TS25, RNA in situ) PMID:11472853
- Pitx2 (paired-like homeodomain transcription factor 2): (TS23, immunohistochemistry) PMID:10822271
- Reln (reelin): (TS25, RNA in situ) PMID:11472853
- Shh (sonic hedgehog signaling molecule): (TS28, RNA in situ) PMID:29155305
- Tgfb1 (transforming growth factor, beta 1): (TS23, immunohistochemistry) PMID:3320058
- Tnfrsf19 (tumor necrosis factor receptor superfamily, member 19): (TS22, RNA in situ) PMID:14699584
- Xbp1 (X-box binding protein 1): (TS24, RNA in situ) PMID:7693055

Identifier: EMAPA:18299
Parent terms: is a upper jaw tooth enamel organ; is a incisor enamel organ; part of upper jaw incisor epithelium
